GO term: dermatan 4-sulfotransferase activity
Species: Danio rerio
Database: Gene Ontology annotations
Description: Catalysis of the reaction: n 3'-phosphoadenylyl sulfate + dermatan = n adenosine 3',5'-bisphosphate + dermatan 4'-sulfate + n H+.
Identifier: GO:0001537
Parent terms: is a dermatan sulfotransferase activity
Aspect: molecular function
Evidence codes: ISS sequence or structural similarity

Genes annotated directly (1):
- chst14 (carbohydrate sulfotransferase 14): enables, ISS
